Organism: Mus musculus
Source: miEAA, GO Annotations indirect mature

microRNAs (33):
mmu-miR-466n-5p, mmu-miR-7b-5p, mmu-miR-669j, mmu-miR-340-5p, mmu-miR-301b-3p, mmu-miR-466d-5p, mmu-miR-471-3p, mmu-miR-466l-5p, mmu-miR-149-5p, mmu-miR-181a-5p, mmu-miR-199a-3p, mmu-miR-466i-5p, mmu-miR-129-5p, mmu-miR-466h-5p, mmu-miR-199b-3p, mmu-miR-669i, mmu-miR-448-3p, mmu-miR-297c-5p, mmu-miR-3100-3p, mmu-miR-488-3p, mmu-miR-669m-5p, mmu-miR-26a-5p, mmu-miR-542-3p, mmu-miR-466m-5p, mmu-miR-547-3p,
mmu-miR-466j, mmu-miR-466k, mmu-miR-297b-5p, mmu-miR-1306-5p, mmu-miR-9-5p, mmu-miR-297a-5p, mmu-miR-335-3p, mmu-miR-377-3p

microRNA set: high-affinity L-glutamate transmembrane transporter activity (GO:0005314)
